Organism: Homo sapiens
Source: DisGeNET, curated associations
Class: Anatomical Abnormality

Associated genes (5):
- APC (APC regulator of Wnt signaling pathway): score 0.49; CTD; 3 papers
- PTGS2 (prostaglandin-endoperoxide synthase 2): score 0.34; CTD; 3 papers
- CCND1 (cyclin D1): score 0.31; CTD; 1 papers
- JUN (Jun proto-oncogene, AP-1 transcription factor subunit): score 0.30; CTD; 1 papers
- PTGS1 (prostaglandin-endoperoxide synthase 1): score 0.30; CTD; 2 papers

Disease: Intestinal Polyps
UMLS: C0021846
